# ZXDC (ZXD family zinc finger C)

Organism: Homo sapiens
Source: ChIP-Atlas target genes
Method: ChIP-seq peaks within 1 kb of the transcription start site, averaged over public experiments; at most 1,000 genes are listed

Genes ranked by mean peak score (1000):
NPAS4, IQSEC3, XKR7, HNRNPR, GNB1, CDC42, RBBP6, PPP4R3B, G3BP2, YWHAZ, RPS19, PPP4R3A, ARIH1, DAZAP1, P4HA1, G3BP1, ZNF318, ATP5F1E, PPP2R1A, YWHAB, SETD5, BICRA, RPS27A, CLHC1, SCAMP4,
ADAT3, ZBTB4, POLR2A, RPL13A, KMT2E, RPL23A, RPS16, EIF4A2, INSM2, SLC40A1, GATAD2A, RPS11, ALG13, PEX2, RAB14, GSN, RAB37, HTR5A, TP53I3, YWHAQ, CPLX2, CELSR3, GLRA1, L1CAM, MTRNR2L2,
ENOSF1, BBLN, MYRF, MAGT1, BARHL1, RADX, HHIPL1, CCDC85C, SPECC1L, EPHA10, SGO2, CHGB, MTRNR2L8, SCRT1, TSG101, RANBP3, SNAP25, TMEM263, NTSR2, RPS15, ABCC6, LEMD3, KDM3A, HEMK2, H4C12,
STX16, MTF2, SLC7A6OS, PRMT7, GDAP1L1, SRRM3, DDX1, MAPK8IP2, SST, TLK2, LHFPL5, POLR2M, DCP1A, ANKRD36C, CCDC88A, DTD2, SCRT2, NDUFA6, NME1-NME2, NME1, MRPL44, MED23, CDC5L, CASC3, HEATR5A,
BRMS1L, HPCA, SLC39A3, RPL10, CDIP1, RBM28, KATNA1, STAT3, ANKRD36, IPO4, SCFD1, GTF3C3, ZNF337, GCFC2, CYB5R4, FRA10AC1, RPS7, RNF103, NPPB, MTIF2, HES3, TIGD1, EIF4E2, KCNK12, OGDHL,
MRPS23, CCDC92B, NSFL1C, ABCA3, TM9SF4, PEX3, ADAT2, HECTD1, SLC25A21, SF3B6, FAM228B, MYO6, EIF4A3, CS, KLF11, HBQ1, H4C11, DPY19L4, SAYSD1, M6PR, KLRG1, PHF3, MFF, PLEKHM3, GPD1,
DCAF10, PSMF1, UNC80, SLC25A10, TRIP4, PCNA, MRPL40, HIRA, HDAC2, INTS12, GSTCD, TMEM242, WDR36, RAD50, SLC16A10, PIK3R3, VTA1, NUF2, NMBR, PTPRS, MOB4, FAM227B, DTWD1, HEXA, CHRNB2,
NDUFAF5, ESF1, VGF, ZSCAN30, RNF130, POLR2J3, CCNL1, DNAJC11, CRLS1, FANCL, EPM2A, COPS8, MARCHF4, E2F6, USPL1, HMGB1, MMP24, DHRS4L2, VWC2L, RFC1, RBM45, LTV1, NDUFS7, GRM1, PET117,
KAT14, ENO1, IRF9, AATF, SNRPD1, METTL9, METTL1, EEF1AKMT3, CCDC9, WASHC4, SNRPB2, RANBP2, HPS3, TATDN3, NSL1, MRPL21, IGHMBP2, TMEM106B, CCNC, RABGGTA, PMS2, AIMP2, SQOR, PTPRN, MRPL3,
ANKAR, ZNF879, SEZ6, RNASEH1, WDR35, H4C15, H4C14, STAT1, SCAND1, MIPOL1, ZBTB14, MIEF1, NOL7, SLC35A3, SDHAF3, NUBP1, PRMT5, EFCAB13, CERS6, ATIC, ZNF165, NOL10, ZFYVE27, CSTF1, AURKA,
TM2D1, HFE, OPA1, RPL31, PHF1, LDAH, H4C3, DYNLT2, ERMARD, HDAC4, THOC3, MIA2, KANSL3, NEO1, NOC3L, TM9SF1, SAR1B, CPPED1, CEP295, TINF2, AP1G2, CDK5RAP1, UBE2Q1, HSPE1-MOB4, HSPE1,
HSPD1, TRMT61B, NHLRC1, TACO1, RMND5A, MPHOSPH10, MCEE, POLE4, ZNF451, RWDD1, PRMT6, SSBP1, CHRM4, LRRC59, DDX18, ASXL1, PGRMC2, WDR43, USP14, RPL37, ZNF84, SRP68, TUT1, GORASP2, TBC1D19,
PYURF, PIGY, MNAT1, LCLAT1, HERC3, PIGF, MTX2, CRIPT, ARL6IP1, MARCHF7, ZC3H6, COPS7B, POLR2C, PMVK, TBC1D13, ZC3H15, DNAJC6, SMYD5, OXA1L, C10orf88, CNPY3, UTP11, BCL7B, ATRN, SF3A3,
NEURL2, CTSA, CACYBP, WTAP, SOD2, GTF3A, NUP54, DHDDS, SNRPB, TRAPPC6B, EVI5, NBPF1, LRRC37A3, CWC25, BMS1, VPS29, TUBGCP3, RAD9B, CTNNB1, CHPF, ACAD9, AARS2, SCGN, RPS3A, PMS1,
ORMDL1, GTF2H2C_2, GTF2H2C, TOMM34, PDE1C, RSPH3, MRI1, HMGA1, NR1D1, PTP4A2, ZNF23, TMA16, MRPS18C, MRPL39, HELQ, ZNF391, RFK, MIS18BP1, TXNDC9, STK4, EIF5B, XKR9, MAPK6, LACTB2, NCOA5,
CCDC59, GPN1, CCDC121, NRL, GEMIN2, DCAF11, RIOK1, G2E3, CAGE1, PHF20, CHGA, PPP1CB, LAMTOR5, WASHC1, TMX3, TEFM, CPQ, CKLF-CMTM1, CKLF, CCDC102B, H3C3, PSMD3, SPNS1, RAD54L2, STX18,
RAB5IF, TMEM230, SNX17, ITFG2, EIF2B4, AAR2, UFL1, ITGB3BP, EPB41L2, EFCAB7, CREBL2, FAM177A1, DHRS4L1, USP40, SLC44A1, CCDC88C, SLC33A1, MRPS31, METTL5, ACBD6, TMEM181, CCDC107, ZNFX1, TCFL5, STMN3,
EIF2D, RNF43, MRPL16, GOT2, EAPP, OXSM, NGLY1, NDUFA12, FMNL3, ZCCHC7, POLR3B, SRSF11, LRRC40, NAGK, EBAG9, NOC4L, H3C2, DDX51, PPP1R3D, FAM217B, FAIM, CDC73, BLOC1S6, CLK1, RBM12,
IKZF3, CPNE1, LUC7L, ZSCAN29, TUBGCP4, METTL8, HINT3, DCAF17, AURKAIP1, ALG10, SNAP47, JMJD4, SEH1L, ITPRID2, FITM2, CYP20A1, MRPL53, ACYP2, POLR3E, RPL10A, RMDN2, CMTR2, IFT38, GOPC, TMEM169,
THNSL1, PECR, NABP1, CCDC43, AP3S2, PKP4, GINS1, TSEN15, RPL5, NCOA3, METTL3, GDAP1, SUPT7L, SLC4A1AP, PTPN4, ZNF518A, RUVBL1, EEFSEC, COMMD2, COMMD1, CCT4, SF3B5, ZNF219, VRK2, RPS6,
NUP153, TPT1, SGF29, MMAA, AIP, NOL11, ANKRD36B, POLR2H, GTF2B, CLCN2, TBL3, NECAP2, RPL37A, PUM2, ZKSCAN8, SPOP, RHOT2, NGDN, SLC12A5, TBC1D32, RTF2, PTDSS1, MTERF3, GTF2H3, GOSR1,
EIF2B1, SCAMP5, CUL9, ERLIN1, SPAG16, RBM18, NXF1, MRRF, KRI1, CIMIP6, ARFGAP3, TTC7A, MCFD2, CALM1, SCAPER, RALGAPA1, MBIP, H1-2, ERCC5, AHI1, SLBP, RPS15A, OSBPL8, NFAT5, C14orf119,
ACIN1, DHX40, STK25, RMND1, LATS1, H4C4, DCPH1, WASHC2C, ZSWIM7, TTC19, NDUFAB1, WDR11, TSFM, SCNN1G, C4B_2, C4B, TSPAN10, TMEM18, TANK, NPLOC4, POLR1B, MITD1, TTI1, RPRD1B, NAB2,
MFAP3, FAM114A2, EDEM2, DNAJA3, CFAP418, C1orf159, NAE1, ZCRB1, SOS1, SMIM26, PPHLN1, MTRF1L, ERLEC1, ASB3, GINS3, TRIM44, CISD1, PRKDC, ORC2, MCM4, ZNF248, TOB2, TMEM68, TGS1, METTL2A,
GTF2H2, CDCA7, CCDC126, USP30, TAF1B, SPTSSA, EXOSC6, EDEM1, DIABLO, PNPT1, NAT10, KRR1, UQCC1, TTPAL, THUMPD3, RFC4, MARCHF8, CRH, TMEM101, ABCB6, VCPKMT, IFT70A, ASB6, ROMO1, NFS1,
ERCC4, CYP4V2, TDRD7, IDH3B, CPNE4, TRMT11, SUMF2, KCTD5, GLS2, ATP7B, ALG11, TRMO, TCAIM, SEC62, RRN3, PGBD5, FAM120B, CCDC83, TRAF6, SVOP, RAG1, PIKFYVE, NDUFAF1, H2BC8, H2AC8,
FBXO33, ZNRD2, LDHA, KIF2A, GPCPD1, API5, LRP2BP, ANKRD37, XYLB, SEC23A, PSMD7, HMGN4, DMTF1, CLCN7, ANK1, ZGPAT, CYCS, CRNKL1, CFAP61, ARFRP1, SRP54, RRP15, FUS, UNC50, COA5,
SLC39A13, PRORP, PPP2R3C, EIF2S2, RRP1B, HSF2BP, ALKBH3, ATXN2L, ZNF232, NCAPG, FOXN2, DPY30, TPH2, KAT5, UGGT1, LNPK, GALK2, PRKAB2, GOSR2, CHD1L, ODC1, NFE2L2, NDUFS3, KBTBD4, CAB39,
ASNSD1, ASDURF, ZNF783, SLC35F5, CNPPD1, TTC21B, TJAP1, MDP1, LOC110384692, C4A, BIRC6, TVP23B, SNF8, MRPL38, LAMP1, DDX19B, UQCC6, WFDC3, SMG1, LYPLAL1, KDM8, DNTTIP1, DNAH14, DMAP1, CCDC66,
ATP5F1B, VARS2, USP4, TRPC4AP, SUPT5H, SLC25A40, RABGEF1, LOC112694756, DBF4, AGPS, AGFG1, PCNX4, NUDT3, ZNG1B, SULT6B1, MET, CEBPZOS, FANCD2, IFT56, PBLD, HNRNPH3, WAC, RNF149, PPIH, NDUFC2-KCTD14,
NDUFC2, DRG2, COPS7A, SUPT3H, NID1, LRRC58, IMMP1L, ELP4, ATAD2B, ADAM17, FBXL17, DBI, ZNG1A, C2orf76, PARP2, HDDC2, GGA2, ACSL3, SARAF, RGPD8, RGPD5, MMADHC, ZNF286A, THUMPD2, RPL27,
PYGB, NFKBIA, G6PC3, FBXO31, ESCO1, SLC25A13, MED31, KDM1A, ERCC6L2, C17orf100, ZNF184, NCOA7, MRPL27, INO80B, HM13, EME1, EIF2B3, PEX39, AMZ2, TPRKB, PHOSPHO2, CFAP210, CDC50A, FOXJ3, TOR1AIP1,
VMA12, SLC16A3, RBKS, POLDIP2, IFNAR1, H2BC17, H2AC17, BABAM2, TSEN54, R3HCC1, HAAO, GEMIN7, CASKIN2, ARFGEF2, ZNF473, VRK3, SRFBP1, SACK1D, AHCY, UBAP2L, TOB1, SLC24A1, KPNA2, INTS14, GADD45A,
CFL2, LTAP1, ARL14EP, AKR1A1, SLC35E2A, SGTA, RGPD6, MRS2, CITED2, C6orf136, UGDH, NHEJ1, ACAT2, UCHL5, SRSF1, RO60, RNMT, MRPL45, MIMS1, ATP6V1C1, ARPP19, AKAP7, XRN2, DCP1B, TMX4,
STEAP1, SMIM8, DYNLRB2, ACTR5, VPS16, TMEM14A, PCED1A, MAP1LC3B, LONP2, HAUS4, EFTUD2, DNAAF19, ZNG1E, ARL8B, AGGF1, ABCC11, U2SURP, TSN, NET1, MRPS5, GARS1, APOB, TEX14, SRSF7, RAD51C,
FAN1, EPB41L4B, DHRS4, CEP126, PIGU, NUDT15, MRTFB, GDI2, EIF3CL, EIF3C, DR1, DNAJC9, CC2D1A, BRME1, AP5S1, COMMD8, UBE2D3, TMEM186, THUMPD1, PMM2, NAA20, ZFP1, SYNRG, SIN3A, NME6,
COPS2, ATP5MC2, ANKRD40, YAE1, TTC17, SRSF6, SLC30A6, NUS1, JMJD1C, FILIP1L, ADK, TMEM248, RUFY3, PRKRA, PJVK, NADK2, ATR, ZNF780B, SCAND3, MOGAT1, ICE2, CRB1, C6orf89, ZNF891, ZNF10,
TTC14, TRMT6, SURF6, PCM1, MCM8, TRDMT1, NOB1, GPATCH8, FAM149B1, ECD, BUD13, QTGAL, ABT1, SNRPG, REXO5, PRDX1, H2BC4, H2AC6, ERI2, DIS3L2, CEP120, ASCC1, ANAPC16, TASOR, PPIL1,
ALG10B, ZNF770, SRSF2, SLC35E2B, SEC14L1, MFSD11, ITGAV, FERMT1, DDHD2, CFAP20, NSUN5, L3HYPDH, JKAMP, CHD8, APMAP, UGP2, TEX10, SUGP2, SAAL1, RAB10, MSTO1, MRPL52, MKS1, H4C5, GFPT1,
DSTYK, CNTRL, CHEK1, C5, ARMC6, ZSCAN12, WRNIP1, TMEM41A, TBP, STAU1, PSMB1, H4C2, DDX27, DCUN1D5, TGOLN2, SKA3, PPA2, OLA1, MRPL57, KIAA1586, GGACT, DAD1, CDK5RAP3, MYH7B, GSS
